Kinase: MAP2K2 (mitogen-activated protein kinase kinase 2)
Organism: Homo sapiens
Source: KEA3, HIPPIE library
Content: binding partners from HIPPIE

Interacting proteins (59):
- ACTL6A (actin like 6A)
- ARAF (A-Raf proto-oncogene, serine/threonine kinase)
- ART3 (ADP-ribosyltransferase 3 (inactive))
- BMPR1A (bone morphogenetic protein receptor type 1A)
- BRAF (B-Raf proto-oncogene, serine/threonine kinase)
- CASP9 (caspase 9)
- CCNDBP1 (cyclin D1 binding protein 1)
- CD70 (CD70 molecule)
- CDK4 (cyclin dependent kinase 4)
- CDK9 (cyclin dependent kinase 9)
- CNKSR1 (connector enhancer of kinase suppressor of Ras 1)
- COPS5 (COP9 signalosome subunit 5)
- DLD (dihydrolipoamide dehydrogenase)
- DLG1 (discs large MAGUK scaffold protein 1)
- DUS3L (dihydrouridine synthase 3 like)
- EGFR (epidermal growth factor receptor)
- GRIN1 (glutamate ionotropic receptor NMDA type subunit 1)
- GRIN2D (glutamate ionotropic receptor NMDA type subunit 2D)
- HNRNPL (heterogeneous nuclear ribonucleoprotein L)
- HSCB (HscB mitochondrial iron-sulfur cluster cochaperone)
- HSPA8 (heat shock protein family A (Hsp70) member 8)
- IQGAP1 (IQ motif containing GTPase activating protein 1)
- KSR1 (kinase suppressor of ras 1)
- KSR2 (kinase suppressor of ras 2)
- LIG4 (DNA ligase 4)
- MAP2K1 (mitogen-activated protein kinase kinase 1)
- MAP2K2 (mitogen-activated protein kinase kinase 2)
- MAP3K1 (mitogen-activated protein kinase kinase kinase 1)
- MAPK1 (mitogen-activated protein kinase 1)
- MAPK3 (mitogen-activated protein kinase 3)
- MAPK8 (mitogen-activated protein kinase 8)
- MCC (MCC regulator of Wnt signaling pathway)
- MEPCE (methylphosphate capping enzyme)
- MOS (MOS proto-oncogene, serine/threonine kinase)
- NFE2L2 (NFE2 like bZIP transcription factor 2)
- NOCT (nocturnin)
- PDLIM5 (PDZ and LIM domain 5)
- PEX14 (peroxisomal biogenesis factor 14)
- PIK3CD (phosphatidylinositol-4,5-bisphosphate 3-kinase catalytic subunit delta)
- PIN1 (peptidylprolyl cis/trans isomerase, NIMA-interacting 1)
- PKM (pyruvate kinase M1/2)
- PPP2CB (protein phosphatase 2 catalytic subunit beta)
- PPP2R1A (protein phosphatase 2 scaffold subunit Aalpha)
- PPP2R1B (protein phosphatase 2 scaffold subunit Abeta)
- PRKCD (protein kinase C delta)
- RAF1 (Raf-1 proto-oncogene, serine/threonine kinase)
- RGS12 (regulator of G protein signaling 12)
- RPE (ribulose-5-phosphate-3-epimerase)
- SERPINB2 (serpin family B member 2)
- SNW1 (SNW domain containing 1)
- SUMO2 (small ubiquitin like modifier 2)
- TNF (tumor necrosis factor)
- TRIM25 (tripartite motif containing 25)
- TUBA4A (tubulin alpha 4a)
- TXN (thioredoxin)
- WDR83 (WD repeat domain 83)
- XPO1 (exportin 1)
- YWHAB (tyrosine 3-monooxygenase/tryptophan 5-monooxygenase activation protein beta)
- ZNF207 (zinc finger protein 207)
